Organism: Drosophila melanogaster
Source: Alliance of Genome Resources disease annotations
Evidence codes: IEA electronic annotation

Associated genes (1):
- sima (similar): implicated via orthology, IEA based on EPAS1 (Hsa)

Disease: familial erythrocytosis 4
A primary polycythemia that has material basis in autosomal dominant inheritance of gain-of-function mutations in the EPAS1 gene on chromosome 2p21.
Identifier: DOID:0080339
Synonyms: ECYT4; EPAS1-RELATED CONDITION
Parent terms: is a primary polycythemia
